Disease: deficiency in anterior pituitary function - variable immunodeficiency syndrome
Species: Homo sapiens
Database: GenCC gene-disease validity submissions
Identifier: MONDO:0017407

Genes (1):
- NFKB2 (nuclear factor kappa B subunit 2): supportive (autosomal dominant, Orphanet) PMID:24140114 PMID:25524009
